# regulation of alcohol biosynthetic process

Organism: Homo sapiens
Source: Harmonizome dataset GO Biological Process Annotations 2025
Set type: biological process
Association: gene-biological process associations from curated gene annotations
Measurement: association by literature curation

Any process that modulates the frequency, rate or extent of alcohol biosynthetic process. (Gene Ontology, GO_1902930)

Genes (13):
ABCA2, AQP8, CLCN2, DGKQ, ERLIN1, ERLIN2, GPR146, H6PD, LPCAT3, MBTPS1, MBTPS2, SCAP, SEC14L2

Link: http://amigo.geneontology.org/amigo/term/GO:1902930
